hsa-miR-522-3p
Homo sapiens, ENCORI (starBase), predicted sites supported by Argonaute CLIP-seq

Targets (1976):
AAK1, AAR2, ABCA1, ABHD13, ABI1, ABI2, ABI3BP, ABL1, ABL2, ABLIM1, ABT1, AC000093.1, AC008012.1, AC009879.3, AC011511.4, AC023055.1, AC048338.1, AC048338.2, AC068547.1, AC069544.1, AC073508.2, AC118553.2, AC132217.2, AC244197.3, ACAP2,
ACAT2, ACER3, ACSL1, ACSL3, ACSL4, ACTMAP, ACTN1, ACTR2, ACTR3B, ACVR1C, ACVR2A, ADA, ADA2, ADAM17, ADAM22, ADAR, ADCY3, ADCY9, ADGRL2, ADGRL4, ADIPOR1, ADIPOR2, ADNP, ADO, ADRB1,
AEN, AFF1, AFF3, AGO1, AGPAT5, AGRN, AHCYL1, AHR, AICDA, AK3, AKAP1, AKAP12, AKIRIN1, AL135905.2, AL139300.1, AL353671.1, AL445524.2, AL445685.3, AL591806.2, ALCAM, ALDH1B1, ALDH1L2, ALG10, ALG9, ALPK3,
AMER2, AMMECR1, AMMECR1L, AMOTL2, ANAPC13, ANGEL1, ANKFY1, ANKRD17, ANKRD27, ANKRD50, ANKRD52, ANLN, ANO6, ANTXR1, ANTXR2, ANXA1, ANXA5, AP001931.2, AP1G1, AP1M1, AP3M2, API5, APMAP, APP, AQR,
ARCN1, ARF1, ARF3, ARF4, ARF6, ARFGEF2, ARHGAP12, ARHGAP29, ARHGAP5, ARHGEF12, ARHGEF15, ARHGEF2, ARHGEF7, ARID2, ARID4B, ARID5B, ARIH1, ARK2N, ARL5A, ARL5B, ARL6IP6, ARL8A, ARMCX1, ARMCX2, ARMCX5-GPRASP2,
ARNT, ARPC2, ARPC5, ARPP19, ASCC3, ASF1A, ASH2L, ASPA, ASPNAT, ASXL2, ATE1, ATF2, ATF3, ATF6, ATF7IP, ATG2B, ATL3, ATMIN, ATP11A, ATP11B, ATP1B1, ATP2B4, ATP5F1A, ATP6AP2, ATP6V1C1,
ATP8A1, ATRNL1, ATRX, ATXN1, ATXN1L, AURKA, AZIN1, B3GALT2, B4GALT1, B4GALT5, B4GAT1, BABAM1, BACH2, BAG1, BANF1, BAZ2A, BAZ2B, BBX, BCL11A, BCL2, BCL2L2, BCL9L, BCLAF1, BEND3, BEX3,
BID, BLMH, BLNK, BMF, BMI1, BMP1, BMP2K, BMPR2, BNIP3L, BOK, BPNT2, BRD10, BRI3BP, BRPF3, BRWD1, BRWD3, BSG, BTBD2, BTNL9, BUB1B, BUB3, BZW1, C11orf58, C11orf87, C1D,
C1orf198, C1orf52, C1S, C21orf91, C2orf68, C6orf120, C6orf62, C6orf89, C9orf72, C9orf78, CACNA1E, CACNA2D1, CADM1, CADM2, CALCOCO1, CALCRL, CALD1, CALM1, CALU, CAMK2N1, CAMKV, CAND1, CANX, CAP1, CAPZA2,
CAPZB, CARD8, CASC3, CASK, CASP3, CAST, CAV1, CBFB, CBL, CBR1, CCBE1, CCDC47, CCDC50, CCDC88A, CCDC93, CCN1, CCNC, CCND1, CCND2, CCNE1, CCNJ, CCPG1, CCSAP, CCSER2, CCT3,
CD109, CD274, CD44, CD46, CD47, CD55, CD93, CDC14B, CDC42EP3, CDC42SE1, CDC50A, CDC73, CDCA5, CDCP1, CDK17, CDK19, CDK2, CDK2AP1, CDK4, CDK5R1, CDK6, CDKN1B, CDKN2A, CDS2, CDV3,
CEBPA, CEBPG, CELF2, CEMIP2, CENPB, CEP120, CEP350, CEP85L, CERS2, CETN2, CFL2, CGGBP1, CHAMP1, CHCHD7, CHD1, CHIC1, CHMP2B, CHMP3, CHRNB2, CHST14, CHST15, CHSY1, CHUK, CISD1, CKAP2,
CLCC1, CLCN6, CLDND1, CLIC4, CLIP1, CLOCK, CMPK1, CMTM4, CMTM6, CNOT1, CNOT2, CNOT6L, CNOT7, CNTN1, COBLL1, COCH, COL11A1, COL4A1, COL4A2, COL5A1, COL5A2, COMMD6, COPA, COPS5, COPS7B,
COPS8, CORO1C, COX14, COX19, CPD, CPEB2, CPEB3, CPNE3, CPS1, CPSF7, CRCP, CREB5, CREBL2, CREBRF, CREBZF, CRIM1, CRK, CRLF3, CRTAP, CRTC3, CS, CSDE1, CSNK1A1, CSNK1G3, CSPG5,
CSRNP1, CSRNP3, CSTF2T, CTBP1, CTDP1, CTDSP2, CTDSPL, CTDSPL2, CTNND1, CTTNBP2NL, CUL1, CUL2, CUL4A, CXCL12, CYB561, CYB561D2, CYB5B, CYBRD1, DAB2, DAZAP2, DBR1, DBT, DCAF10, DCAF12, DCAF6,
DCAF7, DCHS1, DCLRE1B, DCP2, DCTN4, DCUN1D3, DCUN1D4, DDIT4L, DDX17, DDX18, DDX21, DDX42, DDX6, DEK, DENND11, DENND1A, DERL1, DESI2, DGCR2, DGKH, DHCR24, DHFR, DHX33, DHX40, DIABLO,
DICER1, DIMT1, DIPK1A, DIRAS2, DLAT, DLC1, DLG1, DLG2, DLG3, DNAAF10, DNAJB14, DNAJB2, DNAJB4, DNAJB6, DNAJC19, DNAJC8, DNM3, DOCK4, DOCK9, DOK4, DPYSL2, DPYSL3, DRAM1, DSTYK, DUSP16,
DUSP3, DUSP4, DUSP6, DVL3, DYRK1A, DYRK2, E2F2, E2F3, E2F4, E2F7, EAF1, EDEM1, EDIL3, EEA1, EEF2, EFCAB14, EFNB1, EGLN1, EGR3, EHBP1, EHD1, EHD4, EI24, EIF1, EIF1AD,
EIF1AX, EIF2A, EIF2AK2, EIF2AK3, EIF4A1, EIF4B, EIF4EBP2, EIF4G2, EIF4H, ELAVL2, ELK1, ELK4, ELL, ELL2, ELMO2, ELMOD2, ELOVL5, ELOVL7, EMP1, EMP2, ENC1, ENTPD4, ENTPD7, EPAS1, EPB41L5,
EPDR1, EPHA4, EPM2AIP1, EPN2, EREG, ERMP1, ERP44, ESCO1, ESRRG, ESYT2, ETF1, ETNK1, ETS1, ETS2, ETV1, ETV3, EVI5L, EWSR1, EXOC5, EXOC8, EXOSC3, EXTL3, F11R, F2R, FADD,
FADS1, FAF2, FAM111A, FAM114A1, FAM120A, FAM13A, FAM169A, FAM222B, FAM53C, FAM8A1, FAM91A1, FASN, FAT1, FBH1, FBN1, FBN2, FBXL12, FBXL16, FBXL19, FBXO11, FBXO28, FBXO30, FBXO31, FBXO33, FBXO7,
FDFT1, FEM1B, FEM1C, FER, FERMT2, FGF13, FHIP2A, FHL1, FIGN, FIGNL2, FILIP1, FKBP14, FKBP1A, FKBP4, FKBP9, FLNA, FLRT2, FLRT3, FMNL3, FMR1, FNBP1L, FNDC3A, FNDC3B, FNIP2, FOSL2,
FOXA1, FOXD1, FOXG1, FOXJ3, FOXK1, FOXK2, FOXN2, FOXO1, FOXO3, FOXP1, FOXP2, FRMD3, FRMD6, FRS2, FYTTD1, FZD4, G0S2, G2E3, G3BP1, GABARAPL2, GABPA, GABPB2, GABRA1, GABRB2, GABRE,
GAD1, GALNT10, GALNT6, GALNT7, GAN, GAS7, GATAD2B, GATD1, GCH1, GDA, GDAP1, GET3, GFRA1, GGA2, GGCT, GIGYF1, GIGYF2, GIMAP1-GIMAP5, GIMAP5, GIMAP8, GINS1, GINS3, GIT2, GLCCI1, GLE1,
GLI3, GLO1, GLRB, GLRX5, GLS, GLUL, GNA13, GNAO1, GNAQ, GNG12, GNL3L, GNPDA1, GNPDA2, GNPTAB, GNS, GOLGA1, GOLPH3, GOSR1, GPATCH2L, GPC4, GPCPD1, GPM6B, GPN3, GPR180, GPR3,
GPRASP1, GPRASP3, GPRIN3, GRB2, GRINA, GRK3, GRPEL2, GSK3B, GTF2A1, GTF2H5, GTF3C4, GTPBP2, GXYLT1, GYG1, GYS1, GZF1, H2AX, H6PD, HACD3, HACE1, HADHB, HAPSTR1, HBEGF, HBS1L, HCFC1,
HDAC2, HDAC3, HDDC2, HDGF, HDLBP, HECW2, HERC1, HHIP, HIC1, HIPK1, HIPK3, HIVEP1, HK1, HLF, HMG20A, HMGA1, HMGA2, HMGB1, HMGB3, HMGCS1, HMGN5, HNMT, HNRNPA2B1, HNRNPA3, HNRNPC,
HNRNPF, HNRNPH2, HNRNPK, HNRNPLL, HNRNPM, HNRNPR, HNRNPU, HNRNPUL2, HOOK3, HPS3, HRK, HS2ST1, HSD17B10, HSD17B11, HSDL1, HSDL2, HSPA13, HSPH1, HTD2, HYCC2, IBTK, ICE2, ICMT, ID2, IDH3A,
IDS, IGDCC3, IGF1R, IGF2, IGF2BP1, IGF2BP2, IGFBP4, IGFBP5, IKZF2, IL2RB, IL6R, IL6ST, ILRUN, IMPACT, ING3, INO80C, INO80D, INSR, IP6K1, IPO9, IQGAP1, IRAK4, IREB2, IRF4, IRX2,
ISY1-RAB43, ITCH, ITGA1, ITGA2, ITGA6, ITGB1, ITGB8, ITPKB, ITPRID2, ITSN2, JAK1, JARID2, JAZF1, JCAD, JKAMP, JMJD1C, JMY, JOSD1, JRK, JUN, KAT6A, KATNAL1, KATNBL1, KBTBD8, KCNA1,
KCNG3, KCTD12, KCTD21, KDM2A, KDM5A, KDSR, KHDRBS1, KHK, KHSRP, KIAA1549L, KIF11, KIF23, KIF2A, KIF5C, KIFBP, KIRREL1, KIT, KITLG, KLC1, KLF12, KLF3, KLF9, KLHL15, KLHL24, KLHL31,
KLHL42, KLHL5, KLHL7, KLHL8, KMT2C, KPNA4, KPNA6, KPNB1, KRAS, L1CAM, LAMA5, LAMP1, LAMP2, LAMTOR3, LANCL1, LARP1, LARP4, LARS2, LASP1, LATS2, LBH, LBR, LCLAT1, LDAH, LDB2,
LDLR, LEMD3, LEPROT, LGALS8, LIG4, LIMCH1, LIMD1, LIMD2, LIMK1, LIMS1, LIN28A, LITAF, LIX1L, LMAN1, LMBR1, LMO3, LMO7, LMTK2, LNPEP, LNX2, LONRF1, LPCAT1, LPIN2, LPP, LPXN,
LRATD1, LRCH2, LRP10, LRP12, LRRC58, LRRC8A, LSM11, LSM5, LUC7L3, LUZP1, LYPD6, LZIC, MAEA, MAF1, MAFF, MAFG, MAGT1, MAML1, MAML3, MAN1A2, MANEA, MAP1B, MAP2, MAP2K1, MAP2K3,
MAP2K4, MAP3K1, MAP3K14, MAP3K20, MAP3K21, MAP3K7, MAP3K8, MAP4, MAP4K4, MAP7, MAP9, MAPK10, MAPK14, MAPK4, MAPK6, MAPK8, MAPKAPK2, MAPRE1, MAPRE2, MARCKS, MAST3, MAST4, MATR3, MAX, MBNL1,
MBNL2, MBNL3, MBTD1, MCC, MCL1, MCM3AP, MCMBP, MDM4, MEA1, MECP2, MED13, MED13L, MED29, MEF2A, MEF2C, MEF2D, MEPCE, MESD, METAP2, MEX3D, MFAP1, MFF, MFN2, MFSD6, MGAT4A,
MGST1, MIB1, MICU1, MID1, MIDEAS, MIER1, MIER3, MINDY3, MINK1, MIS18BP1, MKLN1, MLEC, MLLT11, MME, MMP15, MMP16, MMRN1, MOB1B, MORC3, MORF4L1, MORF4L2, MOSMO, MPHOSPH8, MPI, MPPED2,
MPZL1, MREG, MRPL19, MRPL22, MRPL30, MRPL48, MRPS21, MRPS35, MRPS6, MRTFB, MS4A7, MSL1, MSL2, MSMO1, MSRB3, MT1E, MTAP, MTARC1, MTCL2, MTDH, MTF1, MTHFD2, MTMR1, MTMR12, MTMR2,
MTMR9, MTR, MTTP, MUL1, MXD1, MYCBP2, MYCN, MYEF2, MYH10, MYL12A, MYLIP, MYNN, MYO5A, MYOF, MYORG, MYSM1, MZT1, NAA30, NAA50, NAB1, NABP1, NACC1, NAP1L1, NAP1L5, NARS1,
NAV1, NAV2, NBN, NCAM1, NCAPD3, NCBP2, NCEH1, NCOA3, NCOA7, NCR3LG1, NCS1, NDFIP1, NDFIP2, NDUFA5, NECAB1, NECAP1, NECTIN1, NEDD4L, NEK7, NETO2, NEXMIF, NF1, NFAT5, NFATC2IP, NFE2L1,
NFE2L2, NFIA, NFIB, NFIC, NFIL3, NFKB1, NFKBIZ, NFS1, NIN, NKAPD1, NKIRAS1, NLN, NME1, NME6, NMNAT2, NNT, NOB1, NOL9, NOTCH1, NOTCH2, NOVA2, NPEPPS, NPLOC4, NPTN, NPTX1,
NPY1R, NR1D2, NR2C2, NR3C1, NRARP, NRAS, NRBF2, NRGN, NRIP1, NRP2, NRXN1, NSD1, NT5E, NTM, NTRK2, NUCKS1, NUCLEOLIN, NUDCD3, NUDT21, NUDT4, NUDT5, NUFIP2, NUP153, NUP54, NUP58,
NXF1, OGA, OGFOD1, OGT, ONECUT2, OPA3, ORC6, OSBP, OSBPL8, OTUD3, OTUD4, PA2G4, PABIR2, PABPC4L, PACSIN2, PAK1, PAK2, PALM2AKAP2, PALS1, PANK3, PAPOLA, PAPSS1, PAQR3, PARD6B, PARD6G,
PARP1, PARP14, PARVA, PATL1, PBRM1, PCDHA1, PCDHA10, PCDHA11, PCDHA12, PCDHA13, PCDHA2, PCDHA3, PCDHA4, PCDHA5, PCDHA6, PCDHA7, PCDHA8, PCDHA9, PCDHAC1, PCDHAC2, PCDHGA1, PCDHGA10, PCDHGA11, PCDHGA12, PCDHGA2,
PCDHGA3, PCDHGA4, PCDHGA5, PCDHGA6, PCDHGA7, PCDHGA8, PCDHGA9, PCDHGB1, PCDHGB2, PCDHGB3, PCDHGB4, PCDHGB5, PCDHGB6, PCDHGB7, PCDHGC3, PCDHGC4, PCDHGC5, PCGF5, PCLAF, PCNP, PCSK2, PCTP, PCYT1A, PDAP1, PDE10A,
PDE1C, PDE3A, PDE4DIP, PDE6D, PDE7A, PDGFB, PDGFC, PDHX, PDIA5, PDIA6, PDLIM5, PDPN, PDS5A, PDS5B, PDXDC1, PEA15, PEAK1, PEAR1, PEG10, PERP, PEX13, PEX19, PEX2, PEX26, PFDN1,
PFN1, PFN2, PGAM1, PGAP1, PGK1, PGM1, PGM2L1, PGRMC2, PHAF1, PHAX, PHC3, PHF13, PHF20, PHF3, PHLDA1, PI15, PI4K2A, PIANP, PIK3C2B, PIK3R1, PIKFYVE, PIM1, PIP4K2A, PIP4K2B, PIP5K1A,
PIP5K1C, PITPNA, PJA2, PKM, PLAGL1, PLAGL2, PLAT, PLCB1, PLEKHA1, PLEKHF2, PLK2, PLOD2, PLPP3, PLSCR1, PM20D2, PNMA2, PNPO, PNRC2, PODXL, POFUT1, POFUT2, POGK, POGZ, POLR1B, POLR1E,
POLR1F, POLR2D, POLR2K, POLR2M, POM121, PPARA, PPAT, PPIA, PPIH, PPIL1, PPIP5K2, PPM1H, PPME1, PPP1CB, PPP1CC, PPP1R12A, PPP1R15B, PPP1R16B, PPP1R2, PPP1R9A, PPP2CA, PPP2CB, PPP2R1A, PPP2R2A, PPP3CA,
PPP3CB, PPP3R1, PPP4R3B, PPP6C, PPP6R1, PPT1, PPTC7, PRCP, PRDM15, PRDM2, PRDX6, PREPL, PRKAA1, PRKAA2, PRKACB, PRKAR1A, PRKAR2A, PRKCA, PRKD3, PRLR, PRNP, PROK2, PRP4K, PRPF19, PRPF38B,
PRRC1, PRRC2C, PRRX1, PRTG, PSAP, PSD3, PSEN1, PSKH1, PSMA4, PSMA7, PSMD12, PSMF1, PTAR1, PTBP3, PTEN, PTGES3, PTGFRN, PTGR1, PTMA, PTP4A1, PTP4A2, PTPN1, PTPN11, PTPN13, PTPN23,
PTPN3, PTPN4, PTPRE, PTPRG, PTPRJ, PTPRS, PUDP, PUM2, PURB, PXDN, PXN, PYCR2, PYGB, QKI, QSER1, RAB10, RAB11A, RAB14, RAB1A, RAB21, RAB23, RAB31, RAB3B, RAB3IP, RAB43,
RAB5A, RAB5B, RAB5C, RAB5IF, RAB6B, RAB7A, RAB8A, RABEP1, RABGGTB, RAC2, RAD1, RAD51D, RAF1, RALGAPB, RANBP9, RAP1A, RAP1B, RAPGEF6, RAPH1, RASA1, RASL10B, RASSF3, RASSF8, RAVER1, RAVER2,
RB1, RB1CC1, RBBP4, RBBP9, RBM12, RBM14-RBM4, RBM18, RBM26, RBM33, RBM4, RBM47, RBM8A, RBMX, RBPJ, RBPMS, RBPMS2, RC3H1, RC3H2, RCC2, RCHY1, RCOR1, RDX, REEP5, RELN, RELT,
RERE, REST, RETREG1, REV3L, REXO2, RFC3, RFC5, RFK, RFX7, RGS5, RHOB, RHOBTB3, RHOT1, RIC1, RIGI, RIMOC1, RIOX2, RMND5A, RNF103-CHMP3, RNF11, RNF114, RNF125, RNF141, RNF152, RNF169,
RNF19A, RNF2, RNF34, RNF4, RNF40, RNF44, RNMT, ROCK2, RORA, RPL15, RPL22, RPL23A, RPP14, RPRD1A, RPRD2, RPS23, RREB1, RRM2B, RRP15, RSBN1, RSF1, RSKR, RSU1, RTF1, RTL8A,
RTL8B, RTN3, RUFY3, SALL1, SAMSN1, SAR1B, SARNP, SART3, SASH1, SASS6, SBNO1, SCARB2, SCML1, SCML2, SCOC, SDC2, SDE2, SDHD, SEC14L1, SEC14L5, SEC16A, SEC23A, SEC23IP, SEC24A, SEC31A,
SEC62, SEC63, SEL1L, SELENOF, SELENOI, SELENON, SEMA3C, SEMA5A, SENP1, SEPTIN11, SEPTIN2, SEPTIN3, SEPTIN5, SEPTIN6, SEPTIN8, SEPTIN9, SERBP1, SERPINB6, SERPINB9, SERTAD3, SESN2, SESN3, SETD4, SETD5, SETX,
SF1, SF3A1, SFMBT1, SFPQ, SFRP1, SFXN1, SFXN3, SFXN5, SGK1, SGPL1, SGPP1, SGTB, SH2B1, SH2B3, SH3BGRL2, SH3BP4, SH3BP5, SH3GLB1, SH3PXD2B, SH3RF3, SHCBP1, SHMT1, SHOC2, SHROOM4, SIK1,
SIK2, SIKE1, SIN3B, SIPA1L2, SIRPA, SIRT1, SKIL, SKP2, SLAIN1, SLAIN2, SLC11A2, SLC12A2, SLC12A6, SLC12A9, SLC16A1, SLC17A7, SLC1A3, SLC23A2, SLC25A24, SLC25A25, SLC25A36, SLC25A44, SLC25A46, SLC25A5, SLC26A2,
SLC29A2, SLC2A3, SLC30A7, SLC35B3, SLC35D1, SLC35D4, SLC35F1, SLC35G2, SLC37A3, SLC38A1, SLC38A2, SLC39A11, SLC39A13, SLC39A14, SLC39A9, SLC44A1, SLC45A4, SLC48A1, SLC4A7, SLC5A6, SLC66A3, SLC6A6, SLC71A1, SLC7A1, SLC7A11,
SLC8A1, SLC9A1, SLC9A6, SLF2, SLK, SLMAP, SMAD2, SMAD3, SMAD5, SMARCA2, SMARCA5, SMARCC1, SMARCD1, SMARCE1, SMC1A, SMCHD1, SMIM15, SMNDC1, SMUG1, SNAI1, SNAP23, SNCA, SNIP1, SNRK, SNRNP200,
SNRNP27, SNTB2, SNX1, SNX13, SNX16, SNX27, SNX3, SNX30, SNX9, SOAT1, SOCS4, SOCS6, SORBS2, SORBS3, SORL1, SOS1, SOS2, SOX2, SOX4, SP100, SP4, SPAG1, SPAG9, SPARC, SPAST,
SPCS2, SPCS3, SPG21, SPIN1, SPOCK1, SPRED1, SPRING1, SPRY4, SPSB1, SPTBN1, SPTLC1, SPTLC2, SQSTM1, SREBF1, SRF, SRGAP1, SRP9, SRPK1, SRPK2, SRSF1, SRSF2, SRSF4, SRSF7, SSBP4, SSH2,
SSR1, SSX2IP, ST3GAL5, ST7, ST8SIA3, STAG1, STAG2, STAM, STAMBP, STARD4, STARD7, STC2, STEAP2, STIM1, STK35, STK38, STK39, STK4, STOM, STOX2, STS, STX16, STX2, STXBP1, STXBP5L,
STYX, SUCO, SULF2, SUMF2, SUPT7L, SUSD6, SV2A, SYN2, SYNCRIP, SYNJ1, SYNRG, SYT13, SYT4, SYT7, SZRD1, TAB2, TACC1, TADA2B, TAF8, TAFA5, TAL1, TAOK1, TAOK3, TAPT1, TARDBP,
TARS3, TASOR, TBC1D20, TBC1D2B, TBC1D8, TBC1D9, TBCA, TBL1X, TBL1XR1, TCEA1, TCEAL8, TCF4, TCF7L2, TCN1, TCP11L2, TDP2, TEAD1, TENT4A, TENT4B, TEPSIN, TES, TET1, TET2, TET3, TFPI,
TFPI2, TFRC, TGFBR1, TGIF1, TGIF2-RAB5IF, TGOLN2, THBS1, THOC2, THRB, TIA1, TICAM2, TICRR, TIGAR, TIMM8A, TIMP2, TIMP3, TIPARP, TK2, TLCD3A, TLL1, TLNRD1, TLR4, TM2D2, TM9SF3, TMED10,
TMED2, TMED5, TMED7, TMED7-TICAM2, TMED8, TMEM106B, TMEM116, TMEM123, TMEM126B, TMEM132A, TMEM135, TMEM164, TMEM165, TMEM167A, TMEM168, TMEM170A, TMEM170B, TMEM245, TMEM248, TMEM33, TMEM47, TMEM50A, TMEM64, TMEM97, TMEM9B,
TMOD3, TMSB4X, TMTC3, TMX3, TMX4, TNFRSF10B, TNFRSF21, TNKS, TNPO1, TNPO2, TNRC6A, TNRC6B, TNRC6C, TOMM20, TOP1, TOPBP1, TOPORS, TOR1AIP2, TOR1B, TOX4, TP53, TPD52, TPD52L2, TPM3, TPM4,
TPP1, TRA2A, TRAK2, TRAM1, TRAM2, TRAPPC13, TRAPPC6B, TRIB1, TRIB2, TRIM24, TRIM29, TRIM32, TRIOBP, TRMT1L, TRPS1, TRUB1, TSC22D1, TSHZ1, TSKU, TSN, TSPAN13, TSPAN14, TSPAN7, TSPYL4, TTBK2,
TTC19, TTPAL, TTR, TTYH3, TUB, TULP4, TWF1, TWSG1, TXLNA, TXNDC12, TXNIP, TXNRD1, TYRO3, TYW3, U2SURP, UACA, UBA1, UBA2, UBA6, UBB, UBE2D1, UBE2D2, UBE2E1, UBE2E2, UBE2H,
UBE2J1, UBE2K, UBE2N, UBE2Q2, UBE2W, UBE2Z, UBE3A, UBE4A, UBN2, UBP1, UBR1, UBR3, UBR5, UBXN2B, UFL1, UGGT1, UHMK1, UNC119B, UNC80, UQCC6, UQCRH, URI1, USO1, USP14, USP20,
USP22, USP25, USP31, USP37, USP38, USP40, USP44, USP46, USP47, USP6NL, UTP11, VAMP2, VAMP3, VAMP4, VAPA, VAT1, VAV3, VBP1, VCAN, VCPIP1, VDAC1, VDAC3, VEGFA, VEZF1, VGLL3,
VGLL4, VHL, VKORC1L1, VMP1, VPS13D, VPS26C, VPS35, VPS37A, VPS37B, VPS53, VTA1, VTI1B, VXN, WAC, WARS2, WASF1, WASF2, WASL, WBP11, WDCP, WDFY3, WDR20, WDR26, WDR36, WDR45B,
WDR6, WIPF2, WNT5A, WSB2, WWTR1, XBP1, XIAP, XPO1, XPO4, XPOT, XRCC5, XRN1, YES1, YIPF4, YIPF6, YOD1, YTHDF1, YWHAG, YWHAZ, YY1, ZBED4, ZBTB10, ZBTB18, ZBTB21, ZBTB33,
ZBTB34, ZBTB43, ZBTB44, ZBTB5, ZBTB7B, ZC3H12C, ZC3H14, ZC3H7A, ZC3HAV1, ZCCHC14, ZCCHC3, ZCCHC8, ZDHHC17, ZDHHC5, ZFAND1, ZFAND5, ZFHX3, ZFP36L2, ZFP91, ZFPM2, ZFR, ZFX, ZFYVE26, ZHX1, ZHX2,
ZIC2, ZKSCAN2, ZKSCAN8, ZMAT3, ZMIZ1, ZMYND11, ZNF107, ZNF124, ZNF148, ZNF155, ZNF180, ZNF24, ZNF275, ZNF282, ZNF292, ZNF3, ZNF318, ZNF35, ZNF398, ZNF417, ZNF445, ZNF451, ZNF461, ZNF490, ZNF507,
ZNF510, ZNF519, ZNF551, ZNF562, ZNF567, ZNF571, ZNF589, ZNF605, ZNF627, ZNF652, ZNF654, ZNF697, ZNF704, ZNF706, ZNF74, ZNF770, ZNF780B, ZNF827, ZNF850, ZNRF1, ZNRF3, ZRANB2, ZSCAN25, ZSCAN29, ZSWIM4,
ZYX
